# BL7746 (OBFC2A)

Organism: Homo sapiens
Source: Harmonizome dataset NURSA Protein Complexes
Set type: protein complex
Association: protein-protein complex associations by identification of protein in complex recovered using IP-MS
Measurement: protein complex by immuno-precipitation followed by mass spectrometry

Genes (68):
- ACTG2 (actin gamma 2, smooth muscle)
- CCAR2 (cell cycle and apoptosis regulator 2)
- CCDC9 (coiled-coil domain containing 9)
- CNPY2 (canopy FGF signaling regulator 2)
- CRBN (cereblon)
- CUX1 (cut like homeobox 1)
- DCTN1 (dynactin subunit 1)
- DCTN2 (dynactin subunit 2)
- DDX17 (DEAD-box helicase 17)
- DNAH5 (dynein axonemal heavy chain 5)
- EEF1A2 (eukaryotic translation elongation factor 1 alpha 2)
- FAM120B (family with sequence similarity 120 member B)
- FLNA (filamin A)
- H2BC10 (H2B clustered histone 10)
- HDAC1 (histone deacetylase 1)
- HMMR (hyaluronan mediated motility receptor)
- HNRNPU (heterogeneous nuclear ribonucleoprotein U)
- HSD17B4 (hydroxysteroid 17-beta dehydrogenase 4)
- HSP90AB1 (heat shock protein 90 alpha family class B member 1)
- HSPA1B (heat shock protein family A (Hsp70) member 1B)
- HSPA2 (heat shock protein family A (Hsp70) member 2)
- HSPA5 (heat shock protein family A (Hsp70) member 5)
- HSPA6 (heat shock protein family A (Hsp70) member 6)
- HSPA8 (heat shock protein family A (Hsp70) member 8)
- HSPB1 (heat shock protein family B (small) member 1)
- IGFBP3 (insulin like growth factor binding protein 3)
- INTS1 (integrator complex subunit 1)
- INTS10 (integrator complex subunit 10)
- INTS11 (integrator complex subunit 11)
- INTS13 (integrator complex subunit 13)
- INTS14 (integrator complex subunit 14)
- INTS2 (integrator complex subunit 2)
- INTS3 (integrator complex subunit 3)
- INTS4 (integrator complex subunit 4)
- INTS5 (integrator complex subunit 5)
- INTS6 (integrator complex subunit 6)
- INTS6L (integrator complex subunit 6 like)
- INTS7 (integrator complex subunit 7)
- INTS9 (integrator complex subunit 9)
- LMNA (lamin A/C)
- MAD1L1 (mitotic arrest deficient 1 like 1)
- MTA2 (metastasis associated 1 family member 2)
- MYG1 (MYG1 exonuclease)
- NABP1 (nucleic acid binding protein 1)
- NUMA1 (nuclear mitotic apparatus protein 1)
- PCBP1 (poly(rC) binding protein 1)
- PCBP2 (poly(rC) binding protein 2)
- POLR2A (RNA polymerase II subunit A)
- PPP1CA (protein phosphatase 1 catalytic subunit alpha)
- PPP1R13L (protein phosphatase 1 regulatory subunit 13 like)
- PPP2CB (protein phosphatase 2 catalytic subunit beta)
- PRMT1 (protein arginine methyltransferase 1)
- RAD51 (RAD51 recombinase)
- RBBP7 (RB binding protein 7, chromatin remodeling factor)
- RPLP0 (ribosomal protein lateral stalk subunit P0)
- SACK1D (scaffolding CK1 anchoring protein D)
- SLX4 (SLX4 structure-specific endonuclease subunit)
- TJP2 (tight junction protein 2)
- TPR (translocated promoter region, nuclear basket protein)
- TUBA3E (tubulin alpha 3e)
- TUBB (tubulin beta class I)
- TUBB2A (tubulin beta 2A class IIa)
- TUBB4B (tubulin beta 4B class IVb)
- TUBB6 (tubulin beta 6 class V)
- UBQLN4 (ubiquilin 4)
- ZMYND8 (zinc finger MYND-type containing 8)
- ZNF687 (zinc finger protein 687)
- ZNRD2 (zinc ribbon domain containing 2)
